β-alanine biosynthesis
Saccharomyces cerevisiae, YeastCyc, ConsensusPathDB

Genes (3):
- FMS1 (polyamine oxidase)
- ALD2 (aldehyde dehydrogenase (NAD(+)) ALD2)
- ALD3 (aldehyde dehydrogenase (NAD(+)) ALD3)
